# decreased intestinal glucose absorption

Organism: Mus musculus
Source: Mouse Genome Informatics, Mammalian Phenotype annotations of single-gene genotypes

reduced ability of the small intestine to absorb glucose into the bloodstream

Genes whose perturbation gives this phenotype (1):
- Sgk3 (serum/glucocorticoid regulated kinase 3): Sgk3<tm1Dpea>/Sgk3<tm1Dpea> PMID:15971077

Identifier: MP:0013759
Parent terms: is a abnormal intestinal glucose absorption
